# Nkx2-2

Organism: Mus musculus
Source: miEAA, TransmiR Transcription factors precursor

microRNAs (3):
- mmu-mir-7065
- mmu-mir-3091
- mmu-mir-1951
